Organism: Caenorhabditis elegans
Source: WormEnrichr library Coexpression Predicted GO Molecular Function 2018
Set type: genes predicted for the term from their co-expression with genes already linked to it

Genes (116):
abt-4 AC3.5 ace-2 acox-1.4 ads-1 alh-3 asb-2 atgp-1 B0303.11 bar-1 bcat-1 best-14 bli-3 blmp-1 bre-1 C05C8.7 C14H10.3 C18B2.5 C26B9.5 C38H2.2 cest-26 cpna-1 cpz-2 csq-1 ctsa-2
ctsa-3.1 daf-12 dapk-1 dhcr-24 dlk-1 dnbp-1 egl-15 egl-44 eps-8 exc-15 F13D11.4 F54D1.6 F56F10.1 fard-1 fshr-1 fut-1 fut-8 gba-1 gcp-2.1 ges-1 glt-1 gly-5 gon-1 got-1.2 gpa-17
gsnl-1 haf-4 haf-9 hex-2 hmit-1.3 inx-12 inx-13 inx-15 inx-16 itr-1 K02G10.5 kcc-1 kcc-2 kgb-1 kin-2 kin-29 klp-4 lev-11 lin-18 mbl-1 mca-2 mct-3 mct-4 mlk-1 mrp-1
mxl-3 nep-2 nhl-1 nhr-8 nkb-3 pan-1 pcp-1 pcp-2 pcp-3 pcp-4 pept-1 pept-3 pgp-3 ptc-3 R07E3.1 saeg-1 sdha-1 sma-10 sma-5 soc-2 T04B8.5 T16G12.1 tax-6 tdo-2 trak-1
ugt-17 unc-43 unc-53 unc-82 vglu-2 vha-11 vha-16 vha-5 vha-6 Y16B4A.2 Y32F6A.4 Y32F6B.1 Y47G6A.5 ZC190.4 zipt-13 zipt-2.1

Gene set: monovalent cation:proton antiporter activity (GO:0005451)
